Gene set: sids/sudden infant death syndrome
Species: Homo sapiens
Database: Harmonizome dataset GAD Gene-Disease Associations
Description: disease cluster belonging to disease group unknown (Genetic Association Database)
Set type: disease
Association: gene-disease associations curated from genetic association studies
Measurement: genetic association by data aggregation from genome-wide association and other genetic association studies

Genes (12):
- SLC6A4 (solute carrier family 6 member 4)
- BMP2 (bone morphogenetic protein 2)
- ECE1 (endothelin converting enzyme 1)
- G6PC1 (glucose-6-phosphatase catalytic subunit 1)
- RET (ret proto-oncogene)
- EDN1 (endothelin 1)
- PHOX2A (paired like homeobox 2A)
- PHOX2B (paired like homeobox 2B)
- ASCL1 (achaete-scute family bHLH transcription factor 1)
- EN1 (engrailed homeobox 1)
- GCK (glucokinase)
- TLX3 (T cell leukemia homeobox 3)
